GeneRIF Biological Term Annotations
Organism: Homo sapiens
Source: Harmonizome
Statements describing functions of genes distilled from biomedical publications

GNAS, GNRHR, KISS1, LEP (thelarche; The beginning of development of the breasts in the female. (Gene Ontology, GO_0042695))
GPX1, GPX4, SECISBP2, YBX1 (selenoproteins)
EGFR, NPPB, OXT (companion)
MIR155, MIR221, MIR222 (mirna222)
EGFR, MIR542 (mir5425p)
MCCC1, MCCC2 (mcca)
APP, FCGR3A, MET, MUC16, PELP1, VEGFA (liposomal)
MIR124-3, MIR146A, MIR155, MIR335 (mir146a5p)
HLA-B, TNF (b08)
GCG, MAPK10 (exendin)
CACNA2D1, NFKB1, TAC1 (pregabalin)
BTN3A1, FYN, PAG1 (pag)
IL15, KLRA1P (ly49)
RCOR2, SOX2 (rcor2; REST corepressor 2.  (NCBI Entrez Gene Database, 283248))
MIR33A, MIR33B, SREBF1, SREBF2 (mir33ab)
ACE, IL6 (inspiratory)
HRC, RYR2 (s96a)
AKT1, CHST14, LMBR1, POLG, POLG2, SHH (thumb)
HLA-B, XDH (oxypurinol)
ANG, CD209, CD24, CLDN7, CXCL10, HLA-DRB1 (p007)
GNAQ, SF3B1, SOX10 (ph387fs)
DHX36, GEN1, RAD51C, SLX4, XRCC3 (resolvase)
WT1, WT2 (perilobar)
CRB3, PARD6A, PRKCI, WDR83 (morg1)
APC, IL1B (ssessed)
PHETA1, PHETA2, OCRL (ses2)
RBFOX1, RBFOX3 (pa233vfs74)
LRP5, TNFRSF11B (pa1330v)
EGFR, FLT3, LEP, MAEA (erythroblastic)
CEACAM1, CFH, IGH, IL1B (meningococci)
